hepatoblastoma cell line
Homo sapiens, Harmonizome dataset TISSUES Text-mining Tissue Protein Expression Evidence Scores

Set type: tissue
Association: protein-tissue associations from automated text-mining of biomedical literature
Measurement: association by text-mining

Genes (117):
SPINK13 ABCD3 AFP IRS4 ZC3H13 MGAT3 APOA2 ASGR2 LRPPRC ASGR1 MGAT4B CYP7A1 API5 ALB MGAT4A VPS4A NKD1 ACOX3 PLAC8 ITIH3 FABP1 PPARA FDFT1 LPA HTATIP2
NME1-NME2 ATP8B1 INCENP HNF1A PIAS2 GCKR APOM TP53 PLIN2 PPAT APOB NME2 KRT83 NFIB PLAG1 NFIA OTC SREBF2 IL6 FAU SERPINA7 APOA1 GPR135 TF ABCA1
MGAT5 YAP1 BIRC5 NFIC PIM2 NFIX PIAS1 MVK CYP27A1 GLUL PPARG JUN KRT18 SLC7A5 COASY B4GALT6 ACOX1 ADCY9 SHBG SLC30A1 HGF FOXN1 SERPINB1 CAT C8A
TNF MIR221 ATP7B AGXT NR1H3 CASP3 NMT1 IGF2 NFKBIA NR0B2 APPL1 IFNB1 FGF19 MTDH S100A6 LDLR MAP3K5 UGT2B7 CDKN1A KRT7 POLI TOP3A IL1B SPINK1 FASN
TOP1 HNF4A RB1 AXIN2 ZHX2 MDM2 AURKB ERN1 INS ABCB11 IFNA1 ERCC2 MAPK8 SLC10A1 GPC3 GLB1 VEGFA
